Advanced pneumatization of the mastoid process
Homo sapiens, Human Phenotype Ontology gene annotations

An abnormally advanced degree of pneumatization (i.e., formation of air cells) in the mastoid process with respect to age-dependent norms.

Identifier: HP:0010724
Parent terms: is a Abnormal mastoid morphology

Genes with this phenotype in their diseases (1):
- CDH11 (cadherin 11): Branchioskeletogenital syndrome (ORPHA:1299, very frequent)
